Set: PCIF1
Species: Homo sapiens
Database: Harmonizome dataset Pathway Commons Protein-Protein Interactions
Description: PDX1 C-terminal inhibiting factor 1.  (NCBI Entrez Gene Database, 63935)
Link: http://www.ncbi.nlm.nih.gov/gene/63935
Set type: interacting protein
Association: protein-protein associations from low-throughput or high-throughput protein-protein interaction data
Measurement: association by data aggregation

Genes (8):
- APP (amyloid beta precursor protein)
- HDAC3 (histone deacetylase 3)
- NRF1 (nuclear respiratory factor 1)
- PDX1 (pancreatic and duodenal homeobox 1)
- PKM (pyruvate kinase M1/2)
- POLR2A (RNA polymerase II subunit A)
- PPP1CA (protein phosphatase 1 catalytic subunit alpha)
- UBC (ubiquitin C)
